Organism: Escherichia coli K-12
Source: iModulonDB, PRECISE 278
Method: independent component analysis of RNA-seq profiles; genes with weights of opposite sign move in opposite directions

Genes (17):
- tabA (DUF386 domain-containing toxin-antitoxin biofilm protein TabA): weight +0.321
- mhpD (2-hydroxypentadienoate hydratase): weight +0.276
- araA (L-arabinose isomerase): weight -0.245
- yjgL (protein YjgL): weight +0.216
- mhpF (acetaldehyde dehydrogenase (acetylating) MhpF): weight +0.211
- araB (ribulokinase): weight -0.195
- mhpC (2-hydroxy-6-ketonona-2,4-dienedioate hydrolase): weight +0.194
- mhpE (4-hydroxy-2-oxovalerate aldolase): weight +0.177
- trhA (transmembrane homeostasis protein A): weight +0.173
- lacZ (beta-galactosidase): weight -0.143
- araD (L-ribulose-5-phosphate 4-epimerase AraD): weight -0.121
- fabB (3-oxoacyl-): weight +0.114
- rhaA (L-rhamnose isomerase): weight -0.112
- pheA (fused chorismate mutase/prephenate dehydratase): weight +0.103
- yjjB (putative succinate exporter YjjB): weight -0.100
- hsdR (type I restriction enzyme EcoKI endonuclease subunit): weight -0.094
- fabA (beta-hydroxyacyl-acyl carrier protein dehydratase/isomerase): weight +0.089

iModulon: BW25113
Function: Transcriptional difference between BW25113 and MG1655
Category: Genomic Alterations
